Organism: Mus musculus
Source: miEAA, GO Annotations indirect mature

microRNAs (1):
- mmu-miR-3065-5p

microRNA set: negative regulation of apoptotic process involved in outflow tract morphogenesis (GO:1902257)
